microRNA set: CARKD
Species: Homo sapiens
Database: miEAA, NPInter mature

microRNAs (25):
- hsa-miR-1226-3p
- hsa-miR-1229-3p
- hsa-miR-202-3p
- hsa-miR-2113
- hsa-miR-218-1-3p
- hsa-miR-26a-1-3p
- hsa-miR-26a-2-3p
- hsa-miR-301a-3p
- hsa-miR-301b-3p
- hsa-miR-3140-3p
- hsa-miR-3145-3p
- hsa-miR-3190-5p
- hsa-miR-365a-3p
- hsa-miR-4295
- hsa-miR-4308
- hsa-miR-454-3p
- hsa-miR-501-3p
- hsa-miR-514a-3p
- hsa-miR-514b-3p
- hsa-miR-518a-3p
- hsa-miR-527
- hsa-miR-548l
- hsa-miR-587
- hsa-miR-7-2-3p
- hsa-miR-874-3p
